ARHGEF38 (Homo sapiens): relations recorded in curated interaction databases

ARHGEF38 interacts with ADAM10 (IntAct) [PMID 25036101]; CHAT (IntAct) [PMID 32814053]; CLASP1 (IntAct/BioGRID) [PMID 28514442, 33961781]; DMAC1 (IntAct/BioGRID) [PMID 28514442]; DMWD (IntAct) [PMID 32814053]; FGFR3 (IntAct) [PMID 32814053]; GSN (IntAct) [PMID 32814053]; HNRNPL (BioGRID) [PMID 28611215]; HRAS (IntAct) [PMID 32814053]; NUDCD2 (BioGRID) [PMID 32665550]; SNAPC5 (IntAct/BioGRID) [PMID 32296183]; SPRED1 (IntAct) [PMID 32814053].